sodium ion transmembrane transporter activity
Homo sapiens, Harmonizome dataset GO Molecular Function Annotations 2025

Catalysis of the transfer of sodium ions (Na+) from one side of a membrane to the other. (Gene Ontology, GO_0015081)

Link: http://amigo.geneontology.org/amigo/term/GO:0015081
Set type: molecular function
Association: gene-molecular function associations from curated gene annotations
Measurement: association by literature curation

Genes (41):
ASIC3, CNNM4, KCNK1, KCNK3, KCNK9, MCOLN1, MCOLN3, NALCN, P2RX7, PKD2L1, SCN7A, SCNN1A, SCNN1B, SCNN1D, SCNN1G, SLC23A1, SLC41A1, SLC41A3, SLC4A11, SLC4A8, SLC5A10, SLC6A20, SLC8A1, SLC8A2, SLC8A3,
SLC8B1, SLC9A1, SLC9A2, SLC9A3, SLC9A4, SLC9A5, SLC9A7, SLC9A8, SLC9A9, SLC9B1, SLC9B2, SLC9C1, SLC9C2, TRPM4, TRPM5, TRPV3
